# AAR2

Organism: Saccharomyces cerevisiae
Source: Enrichr library PPI Hub Proteins
Set type: proteins that physically interact with the named protein or belong to its complex
Resource: http://amp.pharm.mssm.edu/X2K

Genes (140):
AIR2, ASC1, BRR2, BUD31, BUR2, CAJ1, CBC2, CBF5, CCT2, CDC33, CDC40, CEF1, CLF1, CUS1, CWC2, CWC22, CWC23, DBP2, DHH1, DIB1, ECM2, GCN2, GPI14, HCA4, HLJ1,
HSH155, HSH49, HTA1, IMD3, IMD4, ISY1, KRS1, LEA1, LHP1, LIN1, LSM1, LSM2, LSM4, LSM5, LSM6, LSM7, LUC7, MIS1, MRP7, MRPL8, MSL1, MTR4, MUD1, NAB3, NAB6,
NAM7, NAM8, NHP2, NOP1, NPL3, NRD1, NRP1, NTR2, PAB1, PAN2, PAP2, PAT1, PHO80, POL2, PRP11, PRP19, PRP21, PRP22, PRP24, PRP3, PRP31, PRP38, PRP39, PRP4, PRP40,
PRP42, PRP43, PRP45, PRP46, PRP6, PRP8, PRP9, PUS7, RBG1, RGD2, RPL13B, RPL16B, RPL31A, RPL43A, RPL6B, RPS10B, RPS11A, RPS16A, RPS17A, RPS20, RPS22A, RPS22B, RPS24A, RPS4A, RPS6A,
RRP12, RSE1, SBP1, SCP160, SEH1, SEN1, SGN1, SGV1, SLX9, SMB1, SMD1, SMD2, SMD3, SNP1, SNT309, SNU114, SNU23, SNU56, SNU66, SNU71, SPA2, SPP381, SPP382, SQS1, SRO9,
SSA1, SSA2, SSB1, SSE1, STM1, STO1, SUI3, SXM1, SYF1, TIF1, TIF4631, TIF4632, XRN1, YHC1, YJR084W
